# Cholestasis, progressive familial intrahepatic 1

Organism: Homo sapiens
Source: DisGeNET, curated associations
Class: Disease or Syndrome

Associated genes (4):
- ATP8B1 (ATPase phospholipid transporting 8B1): score 0.80; CTD, GENOMICS_ENGLAND, UNIPROT; 7 papers
- ABCB4 (ATP binding cassette subfamily B member 4): score 0.70; CTD, GENOMICS_ENGLAND; 1 papers
- ABCB11 (ATP binding cassette subfamily B member 11): score 0.40; CTD; 1 papers
- MYO5B (myosin VB): score 0.32; ORPHANET; 1 papers

UMLS: C4551898
